Organism: Homo sapiens
Source: Enrichr library Rummagene signatures
Set type: gene sets mined from supplementary tables of open-access papers
Resource: https://rummagene.com/

Labelled up (50):
- ACTR2 (actin related protein 2)
- CCDC90B (coiled-coil domain containing 90B)
- HSP90B2P (heat shock protein 90 beta family member 2, pseudogene)
- SDCBP (syndecan binding protein)
- REEP5 (receptor accessory protein 5)
- ARL8B (ARF like GTPase 8B)
- ZNF148 (zinc finger protein 148)
- PLPBP (pyridoxal phosphate binding protein)
- NCKAP1 (NCK associated protein 1)
- PIK3CB (phosphatidylinositol-4,5-bisphosphate 3-kinase catalytic subunit beta)
- DCAF6 (DDB1 and CUL4 associated factor 6)
- PURB (purine rich element binding protein B)
- UPF2 (UPF2 regulator of nonsense mediated mRNA decay)
- AIDA (axin interactor, dorsalization associated)
- DYNC1LI2 (dynein cytoplasmic 1 light intermediate chain 2)
- NET1 (neuroepithelial cell transforming 1)
- PSMA3 (proteasome 20S subunit alpha 3)
- UFM1 (ubiquitin fold modifier 1)
- TOP2B (DNA topoisomerase II beta)
- TCEAL9 (transcription elongation factor A like 9)
- ARCN1 (archain 1 coat protein complex I subunit delta)
- PLS3 (plastin 3)
- NCBP2 (nuclear cap binding protein subunit 2)
- UBA3 (ubiquitin like modifier activating enzyme 3)
- ZNF217 (zinc finger protein 217)
- PRKAR1A (protein kinase cAMP-dependent type I regulatory subunit alpha)
- NCBP2L (nuclear cap binding protein subunit 2 like)
- HSP90AA1 (heat shock protein 90 alpha family class A member 1)
- ADAM9 (ADAM metallopeptidase domain 9)
- UEVLD (UEV and lactate/malate dehyrogenase domains)
- HSP90AA4P (heat shock protein 90 alpha family class A member 4, pseudogene)
- SRP14 (signal recognition particle 14)
- RANBP2 (RAN binding protein 2)
- DYNLT3 (dynein light chain Tctex-type 3)
- BBX (BBX high mobility group box domain containing)
- PLOD2 (procollagen-lysine,2-oxoglutarate 5-dioxygenase 2)
- CNOT2 (CCR4-NOT transcription complex subunit 2)
- TCEA1 (transcription elongation factor A1)
- BCAT1 (branched chain amino acid transaminase 1)
- GPBP1 (GC-rich promoter binding protein 1)
- FAM111A (FAM111 trypsin like peptidase A)
- PRRC2C (proline rich coiled-coil 2C)
- HPS3 (HPS3 biogenesis of lysosomal organelles complex 2 subunit 1)
- HSP90B1 (heat shock protein 90 beta family member 1)
- EIF3E (eukaryotic translation initiation factor 3 subunit E)
- YWHAZ (tyrosine 3-monooxygenase/tryptophan 5-monooxygenase activation protein zeta)
- DYNC1I2 (dynein cytoplasmic 1 intermediate chain 2)
- YME1L1 (YME1 like 1 ATPase)
- ARL6IP1 (ARL6 interacting reticulophagy regulator 1)
- G3BP2 (G3BP stress granule assembly factor 2)

Gene set: PMC3806867-pone.0077232.s004.xlsx-VENNTURE Gene List UP-20
Study: PMC3806867
